Organism: Homo sapiens
Source: Probes & Drugs

Targets (19):
- PSMA2 (proteasome 20S subunit alpha 2): biochemical pActivity 8.19
- PSMA6 (proteasome 20S subunit alpha 6): biochemical pActivity 8.19
- PSMB2 (proteasome 20S subunit beta 2): biochemical pActivity 8.19
- PSMA3 (proteasome 20S subunit alpha 3): biochemical pActivity 8.19
- PSMA1 (proteasome 20S subunit alpha 1): biochemical pActivity 8.19
- PSMB5 (proteasome 20S subunit beta 5): biochemical pActivity 8.19
- PSMB6 (proteasome 20S subunit beta 6): biochemical pActivity 8.19
- PSMB11 (proteasome subunit beta 11): biochemical pActivity 8.19
- PSMB10 (proteasome 20S subunit beta 10): biochemical pActivity 8.19
- PSMA8 (proteasome 20S subunit alpha 8): biochemical pActivity 8.19
- PSMB3 (proteasome 20S subunit beta 3): biochemical pActivity 8.19
- PSMB9 (proteasome 20S subunit beta 9): biochemical pActivity 8.19
- PSMA5 (proteasome 20S subunit alpha 5): biochemical pActivity 8.19
- PSMA7 (proteasome 20S subunit alpha 7): biochemical pActivity 8.19
- PSMB4 (proteasome 20S subunit beta 4): biochemical pActivity 8.19
- PSMA4 (proteasome 20S subunit alpha 4): biochemical pActivity 8.19
- PSMB7 (proteasome 20S subunit beta 7): biochemical pActivity 8.19
- PSMB8 (proteasome 20S subunit beta 8): biochemical pActivity 8.19
- PSMB1 (proteasome 20S subunit beta 1): biochemical pActivity 8.19

Compound: PD169444
